L-malate dehydrogenase (quinone) activity
Bos taurus, Gene Ontology annotations

Catalysis of the reaction: (S)-malate + a quinone = oxaloacetate + a quinol. Vitamin K (menaquinone) and several other quinones can act as acceptors.

Identifier: GO:0008924
Parent terms: is a malate dehydrogenase activity; is a oxidoreductase activity, acting on the CH-OH group of donors, quinone or similar compound as acceptor
Aspect: molecular function
Evidence codes: IDA direct assay

Genes annotated directly (2):
- SDHA (succinate dehydrogenase complex flavoprotein subunit A): contributes to, IDA PMID:1864383; IDA PMID:2902878
- SDHB (succinate dehydrogenase complex iron sulfur subunit B): contributes to, IDA PMID:1864383; IDA PMID:2902878
